Organism: Homo sapiens
Source: Harmonizome dataset GO Biological Process Annotations
Set type: biological process
Association: gene-biological process associations from curated gene annotations
Measurement: association by literature curation

Genes (11):
CAMK4, CD55, CHGA, DLG1, GAS6, HSPD1, IL4, KIT, MR1, NOD2, SLC11A1

Gene list: cytokine production involved in immune response
The appearance of a cytokine due to biosynthesis or secretion following a cellular stimulus contributing to an immune response, resulting in an increase in its intracellular or extracellular levels. (Gene Ontology, GO_0002367)
Link: http://amigo.geneontology.org/amigo/term/GO:0002367
